Gene list: Alcoholic Steatohepatitis
Species: Homo sapiens
Database: Enrichr library DisGeNET
Set type: genes associated with a disease
Resource: https://www.disgenet.org

Genes (47):
- CD36 (CD36 molecule (CD36 blood group))
- TGM2 (transglutaminase 2)
- CD40LG (CD40 ligand)
- MIR34A (microRNA 34a)
- CHIT1 (chitinase 1)
- MIR146B (microRNA 146b)
- MMP10 (matrix metallopeptidase 10)
- SOD1 (superoxide dismutase 1)
- MTTP (microsomal triglyceride transfer protein)
- CCL4L2 (C-C motif chemokine ligand 4 like 2)
- REG3A (regenerating family member 3 alpha)
- SHMT1 (serine hydroxymethyltransferase 1)
- PSPH (phosphoserine phosphatase)
- LEPR (leptin receptor)
- AREG (amphiregulin)
- CCL4 (C-C motif chemokine ligand 4)
- CIDEC (cell death inducing DFFA like effector c)
- PNPLA3 (patatin like domain 3, 1-acylglycerol-3-phosphate O-acyltransferase)
- APOB (apolipoprotein B)
- MIR122 (microRNA 122)
- PPARA (peroxisome proliferator activated receptor alpha)
- STK11 (serine/threonine kinase 11)
- CYP2E1 (cytochrome P450 family 2 subfamily E member 1)
- BBC3 (BCL2 binding component 3)
- TLR3 (toll like receptor 3)
- MAT1A (methionine adenosyltransferase 1A)
- TP53 (tumor protein p53)
- SOD2 (superoxide dismutase 2)
- CXCL10 (C-X-C motif chemokine ligand 10)
- PEMT (phosphatidylethanolamine N-methyltransferase)
- EEF1A2 (eukaryotic translation elongation factor 1 alpha 2)
- PON1 (paraoxonase 1)
- APOE (apolipoprotein E)
- IL6 (interleukin 6)
- CXCR4 (C-X-C motif chemokine receptor 4)
- CCL4L1 (C-C motif chemokine ligand 4 like 1)
- HFE (homeostatic iron regulator)
- IL1RN (interleukin 1 receptor antagonist)
- BAS (Beta-adrenergic stimulation, response to)
- MMP9 (matrix metallopeptidase 9)
- BCAT1 (branched chain amino acid transaminase 1)
- NR1H4 (nuclear receptor subfamily 1 group H member 4)
- CETP (cholesteryl ester transfer protein)
- TNF (tumor necrosis factor)
- MIR451A (microRNA 451a)
- LBP (lipopolysaccharide binding protein)
- PHB1 (prohibitin 1)
